Organism: Homo sapiens
Source: Enrichr library Elsevier Pathway Collection
Set type: genes taking part in a curated pathway
Resource: http://www.transgene.ru/disease-pathways/

Genes (9):
- ANGPT2 (angiopoietin 2)
- CXCL12 (C-X-C motif chemokine ligand 12)
- CXCR4 (C-X-C motif chemokine receptor 4)
- FLT1 (fms related receptor tyrosine kinase 1)
- HIF1A (hypoxia inducible factor 1 subunit alpha)
- KDR (kinase insert domain receptor)
- PDGFB (platelet derived growth factor subunit B)
- PGF (placental growth factor)
- VEGFA (vascular endothelial growth factor A)

Set: HIF1A in Pathologic Ocular Neovascularization
